# dihydrofolate metabolic process

Organism: Macaca mulatta
Source: Gene Ontology annotations
Aspect: biological process
Evidence codes: IBA biological aspect of ancestor

The chemical reactions and pathways involving dihydrofolate, the dihydroxylated derivative of folate.

Genes annotated directly (2):
- DHFR (dihydrofolate reductase): involved in, IBA
- F6SNN4: involved in, IBA

Identifier: GO:0046452
Synonyms: dihydrofolate metabolism
Parent terms: is a folic acid-containing compound metabolic process; is a dicarboxylic acid metabolic process
